Organism: Drosophila melanogaster
Source: Gene Ontology annotations
Aspect: molecular function
Evidence codes: IEA electronic annotation; ISS sequence or structural similarity

Genes annotated directly (3):
- Arl8 (ADP ribosylation factor-like 8): enables, ISS PMID:15331635
- Rap2l (Ras-associated protein 2-like): enables, ISS
- RagC-D (Ras-related GTP binding C/D): enables, IEA

GO term: GDP binding
Binding to GDP, guanosine 5'-diphosphate.
Identifier: GO:0019003
Parent terms: is a guanyl ribonucleotide binding; is a anion binding
